Combined immunodeficiency due to NFATC1 deficiency
Homo sapiens, Orphanet rare diseases and associated genes

Identifier: ORPHA:723161
Parent terms: is a Combined immunodeficiency with low immunoglobulins and normal B cells

Associated genes (1):
- NFATC1 (nuclear factor of activated T cells 1): disease-causing germline mutation(s), PMID:37249233
